GO term: plasma membrane lactate transport
Species: Homo sapiens
Database: Gene Ontology annotations
Description: The directed movement of lactate across a plasma membrane.
Identifier: GO:0035879
Synonyms: lactate plasma membrane transport
Parent terms: is a lactate transmembrane transport
Child terms with annotated genes: lactic acid secretion (1)
Aspect: biological process
Evidence codes: IBA biological aspect of ancestor; IEA electronic annotation; ISS sequence or structural similarity; TAS traceable author statement

Genes annotated directly (4):
- SLC16A1 (solute carrier family 16 member 1): involved in, TAS (has target start location external side of plasma membrane; has target end location cytoplasmic side of plasma membrane) PMID:25371203; ISS (occurs in white adipocyte); ISS; IBA; 1 more
- SLC16A3 (solute carrier family 16 member 3): involved in, IEA
- EMB (embigin): involved in, ISS; IEA
- SLC16A7 (solute carrier family 16 member 7): involved in, IBA; IEA

Further genes annotated to more specific terms (1):
- ACACB (acetyl-CoA carboxylase beta)
